3-Hydroxybutyric Acid
Homo sapiens, Harmonizome dataset CTD Gene-Chemical Interactions

A straight-chain 3-hydroxy monocarboxylic acid comprising a butyric acid core with a single hydroxy substituent in the 3- position; a ketone body whose levels are raised during ketosis, used as an energy source by the brain during fasting in humans. Also used to synthesise biodegradable plastics. (Chemical Entities of Biological Interest Ontology, CHEBI_20067)

Link: http://ctdbase.org/detail.go?type=chem&acc=D020155
Set type: chemical
Association: gene-chemical associations by manual literature curation
Measurement: association by literature curation

Genes (7):
AQP9 CASP3 CASP9 HCAR2 NFE2L2 PPARA SNCA
